Transcription factor: FOXE3 (forkhead box E3)
Species: Homo sapiens
Database: ChEA3 tissue library, urinary
Content: genes co-expressed with the factor in samples of this tissue

Co-expressed genes (300):
CTB-88F18.2, RP11-293B20.2, SETP14, RP11-144L1.8, AC093698.1, KRT8P7, HSP90AA2P, PCDHA14, WIZP1, RPL3P8, CTC-559E9.12, RPS4XP8, DGKZP1, RGS9BP, RP11-332G1.1, NOP56, HRK, RPL9P18, RP11-69M1.3, RP5-1107A17.2, RPL6P27, RP11-419L20.2, KRT18P38, H3P44, CTD-2375G15.1,
PHB1P11, EEF1A1P8, EEF1A1P9, VTI1BP2, HSPA8P9, RPL4P5, URB2, FAM231B, NBPF25P, RP11-424C20.2, ZNF734P, RP11-249L21.4, EIF4A1P1, CTD-2272G21.2, AC002519.6, SMIM13, MKI67P1, GJC2, AC002069.5, TLX3, XRCC6P3, RPS2P4, RPL7AP30, GTF3C4, GGN,
RP11-160C18.5, LMTK2, INSM1, ACTL7A, ZNF536, LRFN1, LL0XNC01-221F2.2, SCAF1, RPL7P21, YME1L1P1, FAM168B, KIF4B, RPL3P12, FMR1, GLULP3, RP11-182N22.7, CEP170P1, NBPF17P, AJM1, RPL5P20, RP11-100N21.1, YY1, RP11-710M11.1, RP11-170L3.5, NOXO1,
SOCS7, SRGAP2D, RP11-536P16.5, HASPIN, CTD-2290P7.1, KMT2B, ZC3H11B, RP11-317N8.4, ZNF574, TWNK, HSPA8P8, AC009299.5, RPL7AP71, NPM1P14, PROB1, PRR25, HSP90AA4P, SPCS2P3, CTBP2P4, BEND4, RP11-528A10.1, FCGR2A, GAPDHP73, RP11-536C10.12, RP11-83J16.1,
TMEM105, HNRNPABP1, PKDREJ, MAPK8IP2, ZNF703, RPL9P28, TCAF1P1, HMGB2P1, MBD3, ETF1P1, KIF26A, SLC25A5P3, ZXDA, RP11-478B9.3, AC011530.4, ZNF282, CICP5, ZC3H4, RP11-889L3.1, RPS15AP36, RP11-2C24.5, FSCN1P1, LMTK1, PRPF38AP2, RPL21P110,
TERF1P5, XRCC6P2, ZNF680P1, SLC25A38P1, RP11-757H14.2, RP11-436P7.2, AC136352.2, CTC-535M15.1, OR7E163P, PIP5K1P2, ISL2, RP11-157D18.2, RP11-566F5.2, FGFR3P6, WBP1LP8, KB-67B5.12, RP11-124D9.1, TMEM14DP, CTC-308K20.3, LPAR4, MIEF1, RP1-212G6.4, RP11-507K13.4, TUBBP1, SMIM45,
QRSL1P2, RP11-15H20.2, RAB39A, MAP1S, AC019129.1, RPSAP65, ZNF598, LHFPL4, RP11-384B12.3, CH507-210P18.3, RP11-627K11.1, FANCD2P2, RPL4P2, PHF13, RP11-15P13.1, TUBB8P4, PBX2P1, AC003006.7, PAICSP4, RP11-49C9.2, EIF3LP1, GAPDHP2, P2RY11, MNX1, RP11-206P5.2,
CCNJP1, POTEA, THAP12P8, ZBED4, OSTCP2, RP11-876N24.1, TWF1P1, RP11-90H3.1, ARHGDIA, BICD1P1, FOXD1, RPS26P28, FEM1AP2, RPSAP46, EEF1A1P2, AC092664.1, LRRC47, RPS7P12, FKBP4P6, BP-2171C21.4, KLHL11, SLC30A10, SLC25A1P3, JPH1, RPS2P35,
PRELID3BP6, PRRC2A, EEF1GP5, CASKIN1, H2AC3P, SRP68P2, RPL27AP5, KRTAP19-1, RPS2P6, RPL7AP11, SKI, CTD-2571E19.3, HNRNPLP1, GUCA1B, RP11-351I21.7, RP11-613H2.2, RP11-565J7.1, ZNF687, ATP1A3, KRT18P65, KCTD15, PKD1P6, RP11-12D5.5, GBX2, RP11-254A17.1,
ZIC2, RPL37AP1, PARP1P1, HMX1, RP11-540B6.2, ZPR1, AB019441.29, GNG13, PAK4, NXT1P1, MAP3K10, FOXB1, HSPA8P11, HNRNPKP2, CHCHD2P9, HINT3, FMN2, RP11-374M1.9, ERICH3, RPL27AP8, PRPS1L1, E2F6P3, LRP3, RP11-420K14.1, ELK2AP,
RP11-395C17.1, RP11-395C3.1, PRR18, RP11-578F21.10, PKNOX2, GJD2, PRR12, NF1P5, GBP1P1, CTC-463N11.1, ACTBP8, HNRNPA1P45, RP11-125H8.1, DUS3L, PCMTD1P2, RP11-113I24.1, RP11-175E9.2, UBE3AP2, AC006538.4, CTD-2319I12.3, HNRNPA1P32, RBMXP2, ZNF142, ADIPOR1P2, FBXL14,
AC003002.4, RP11-300D11.3, RPL7P54, EIF4A1P7, RPSAP4, RP3-347M6.2, CHERP, RPSAP2, UBBP2, RCC2P7, EPHA8, AC037459.4, PHB1P3, POM121L14P, RP11-476M19.1, FASTK, FAM90A14, NPTX1, BCOR, ZNF519P3, FHP1, CTB-33G10.1, AC012354.8, ADNP2, METTL8P1
